cancer
Homo sapiens, Harmonizome dataset GAD Gene-Disease Associations

A malignant neoplasm in which new abnormal tissue grow by excessive cellular division and proliferation more rapidly than normal and continues to grow after the stimuli that initiated the new growth cease. (Experimental Factor Ontology, EFO_0000311)

Set type: disease
Association: gene-disease associations curated from genetic association studies
Measurement: genetic association by data aggregation from genome-wide association and other genetic association studies

Genes (30):
- ABCB1 (ATP binding cassette subfamily B member 1)
- ABCC1 (ATP binding cassette subfamily C member 1 (ABCC1 blood group))
- ABCC2 (ATP binding cassette subfamily C member 2)
- ABCG2 (ATP binding cassette subfamily G member 2 (JR blood group))
- ACE (angiotensin I converting enzyme)
- ARL11 (ARF like GTPase 11)
- BLM (BLM RecQ like helicase)
- BRCA1 (BRCA1 DNA repair associated)
- BRCA2 (BRCA2 DNA repair associated)
- CDKN2A (cyclin dependent kinase inhibitor 2A)
- CES1 (carboxylesterase 1)
- CES2 (carboxylesterase 2)
- CHEK2 (checkpoint kinase 2)
- CYP1A1 (cytochrome P450 family 1 subfamily A member 1)
- CYP1B1 (cytochrome P450 family 1 subfamily B member 1)
- CYP3A4 (cytochrome P450 family 3 subfamily A member 4)
- CYP3A5 (cytochrome P450 family 3 subfamily A member 5)
- DPYD (dihydropyrimidine dehydrogenase)
- FANCC (FA complementation group C)
- GSTM1 (glutathione S-transferase mu 1)
- HLA-B (major histocompatibility complex, class I, B)
- ITGB3 (integrin subunit beta 3)
- MMP1 (matrix metallopeptidase 1)
- NQO1 (NAD(P)H quinone dehydrogenase 1)
- SULT1A1 (sulfotransferase family 1A member 1)
- TGFBR1 (transforming growth factor beta receptor 1)
- UGT1A1 (UDP glucuronosyltransferase family 1 member A1)
- XRCC1 (X-ray repair cross complementing 1)
- XRCC3 (X-ray repair cross complementing 3)
- XRCC5 (X-ray repair cross complementing 5)
